GO term: L-arabinokinase activity
Species: Arabidopsis thaliana
Database: Gene Ontology annotations
Description: Catalysis of the reaction: L-arabinose + ATP = beta-L-arabinose 1-phosphate + ADP + 2 H+.
Identifier: GO:0009702
Synonyms: ATP:L-arabinose 1-phosphotransferase activity
Parent terms: is a phosphotransferase activity, alcohol group as acceptor; is a carbohydrate kinase activity
Aspect: molecular function
Evidence codes: IBA biological aspect of ancestor; IDA direct assay; IEA electronic annotation; IMP mutant phenotype

Genes annotated directly (2):
- ARA1 (arabinose kinase): enables, IMP PMID:10344205; IDA PMID:27145098; IEA; IBA
- AT3G42850 (Mevalonate/galactokinase family protein): enables, IDA PMID:27145098; IBA

Shown not to apply (1):
- GLCAK (glucuronokinase G): enables, IDA PMID:19951951
